# primary autosomal recessive microcephaly 13

Organism: Xenopus tropicalis
Source: Alliance of Genome Resources disease annotations
Evidence codes: IEA electronic annotation

A primary autosomal recessive microcephaly that has material basis in homozygous or compound heterozygous mutation in the CENPE gene on chromosome 4q24.

Associated genes (1):
- cenpe (centromere protein E): implicated via orthology, IEA based on CENPE (Hsa)

Identifier: DOID:0070283
Synonyms: CENPE-RELATED CONDITION; MCPH13
Parent terms: is a autosomal recessive primary microcephaly
